Organism: Homo sapiens
Source: Human Phenotype Ontology gene annotations

Genes with this phenotype in their diseases (12):
- CYB5A (cytochrome b5 type A): 46,XY difference of sex development due to isolated 17,20-lyase deficiency (ORPHA:90796, occasional)
- CYP11A1 (cytochrome P450 family 11 subfamily A member 1): Inherited isolated adrenal insufficiency due to partial CYP11A1 deficiency (ORPHA:289548, very frequent); 46,XY difference of sex development-adrenal insufficiency due to CYP11A1 deficiency (ORPHA:168558, very frequent)
- CYP17A1 (cytochrome P450 family 17 subfamily A member 1): 46,XY difference of sex development due to isolated 17,20-lyase deficiency (ORPHA:90796, occasional); Congenital adrenal hyperplasia due to 17-alpha-hydroxylase deficiency (ORPHA:90793, occasional)
- DHCR24 (24-dehydrocholesterol reductase): desmosterolosis (OMIM:602398, 1/2)
- HSD3B2 (hydroxy-delta-5-steroid dehydrogenase, 3 beta- and steroid delta-isomerase 2): Congenital adrenal hyperplasia due to 3-beta-hydroxysteroid dehydrogenase deficiency (ORPHA:90791, frequent)
- MKS1 (MKS transition zone complex subunit 1): Meckel syndrome, type 1 (OMIM:249000)
- SC5D (sterol-C5-desaturase): lathosterolosis (OMIM:607330, 1/1)
- SRD5A2 (steroid 5 alpha-reductase 2): 46,XY disorder of sex development due to 5-alpha-reductase 2 deficiency (OMIM:264600); 46,XY difference of sex development due to 5-alpha-reductase 2 deficiency (ORPHA:753, very frequent)
- SRY (sex determining region Y): 45,X/46,XY mixed gonadal dysgenesis (ORPHA:1772, frequent)
- TBX15 (T-box transcription factor 15): pelviscapular dysplasia (OMIM:260660)
- TSPYL1 (TSPY like 1): sudden infant death-dysgenesis of the testes syndrome (OMIM:608800)
- WT1 (WT1 transcription factor): Denys-Drash syndrome (OMIM:194080); Frasier syndrome (ORPHA:347, obligate)

Phenotype: Ambiguous genitalia, male
Ambiguous genitalia in an individual with XY genetic gender.
Identifier: HP:0000033
Synonyms: Ambiguous genitalia in males
Parent terms: is a Abnormal male external genitalia morphology; is a Ambiguous genitalia
